Organism: Mus musculus
Source: Alliance of Genome Resources curated wild-type expression
Aspect: anatomical structure

Genes expressed here (3):
- Avp (arginine vasopressin): (TS28, immunohistochemistry) PMID:33990685; (TS24, immunohistochemistry) PMID:33990685; 1 more
- Cited1 (Cbp/p300-interacting transactivator with Glu/Asp-rich carboxy-terminal domain 1): (TS28, RNA in situ) PMID:17047318; (TS24, RNA in situ) PMID:17047318; 2 more
- Oxt (oxytocin): (TS28, immunohistochemistry) PMID:33990685; (TS27, immunohistochemistry) PMID:33990685; 1 more

Structure: retrochiasmatic area
Identifier: EMAPA:37732
Parent terms: is a hypothalamus medial zone
